# Lamellipodium

Organism: Homo sapiens
Source: Enrichr library Jensen COMPARTMENTS
Set type: proteins located in a subcellular compartment
Resource: http://compartments.jensenlab.org/

Genes (168):
PLCG1, IGF2BP1, CORO1B, PLEKHG5, ITGB1, PTPRM, PDPN, NF2, ABLIM1, ILK, TESC, VAMP7, PLXND1, ITSN1, FGD1, MYLK, PIEZO1, BRK1, AJUBA, RHOA, CCDC88A, PIP5K1A, ITGB3, MYH10, INPPL1,
FGD6, STX2, CFL1, SH3BGRL3, VIL1, DAG1, MTSS2, DGKZ, ITGB1BP1, IQGAP2, SLC39A14, RUFY3, ACTA2, CTNNA2, PARVB, ACTA1, PXN, PHACTR4, BCAR1, TSC1, SPATA13, APBB1IP, DPP4, PPP1R9A, CTNNA3,
SRCIN1, NHS, RDX, KITLG, MYO10, MYO1G, SNX2, CARMIL1, PTPN13, SSH1, FGD5, RAPH1, CDK5, ARPC3, RAC2, CTNNA1, RAC1, ARHGEF7, STX4, ANTXR1, FAP, PKN2, SWAP70, CYFIP1, SH3RF1,
CDH1, EVL, PDXP, ARPIN, FSCN1, MEFV, DBNL, FGD3, HAX1, FGD4, NRBP1, ARHGAP31, WASF2, ALS2, ROCK1, FERMT2, ABI3, SHTN1, PLEK2, EPHA2, CTNND1, CTTN, STX3, PODXL, KCNA2,
PKD2, ACTC1, AMOT, RAB3IP, WASL, KLHL2, ABI1, FGD2, SLC39A6, ACTG2, ACTR3, GDPD2, TWF2, DNM2, RAC3, CLRN1, ABI2, MCC, DYSF, WASF3, PTK2B, PALLD, CDH2, ITGAV, SORBS2,
APC2, RAPGEF3, NCKAP1, SRGAP2, CORO1A, NME1-NME2, FLOT2, STMN2, PLEKHH2, CIB1, ABLIM3, AMOTL1, CORO1C, FAT1, APP, TRPV4, PIK3CA, APBB1, ARAP3, CARMIL2, APBB2, SNX1, NEDD9, CSPG4, CTNNB1,
VASP, PTPRO, FLOT1, WASF1, SLC9A1, AIF1, RAB13, ARHGEF6, SYNE2, SCRIB, APC, DPYSL3, PTK2, PSTPIP1, TIAM2, ANGPTL3, NME2, ENAH
